MP:0000297 abnormal atrioventricular cushion morphology
Mus musculus, Enrichr library MGI Mammalian Phenotype 2017

Set type: genes associated with a phenotype

Genes (20):
- Ackr3 (atypical chemokine receptor 3)
- Adam19 (ADAM metallopeptidase domain 19)
- Cited2 (Cbp/p300-interacting transactivator, with Glu/Asp-rich carboxy-terminal domain, 2)
- Dnah5 (dynein, axonemal, heavy chain 5)
- Epha3 (Eph receptor A3)
- Fn1 (fibronectin 1)
- Gja5 (gap junction protein, alpha 5)
- Hand2 (heart and neural crest derivatives expressed 2)
- Hhex (hematopoietically expressed homeobox)
- Ift27 (intraflagellar transport 27)
- Invs (inversin)
- Jup (junction plakoglobin)
- Myl7 (myosin, light polypeptide 7, regulatory)
- Nf1 (neurofibromin 1)
- Nrg1 (neuregulin 1)
- Rxra (retinoid X receptor alpha)
- Senp2 (SUMO/sentrin specific peptidase 2)
- Shc1 (src homology 2 domain-containing transforming protein C1)
- Smad7 (SMAD family member 7)
- Tgfb2 (transforming growth factor, beta 2)
